# TG(14:0/20:3n6/20:0)

Organism: Homo sapiens
Source: Harmonizome dataset HMDB Metabolites of Enzymes
Set type: metabolite
Association: protein-metabolite associations by manual literature curation
Measurement: association by literature curation

Genes (34):
MGLL, LIPG, CPT1A, PNLIPRP2, CD36, APOA1, CEL, MOGAT3, CPT1B, MOGAT1, PNPLA4, SLC27A1, LIPE, DGAT2, P4HB, CES1, MTTP, APOB, PLB1, LIPC, PNLIPRP1, APOE, APOA5, LIPF, PNPLA3,
DGAT1, LIPA, MOGAT2, LPL, APOA4, CPT2, APOC3, CETP, PNLIP

Link: http://www.hmdb.ca/metabolites/HMDB42605
